Organism: Mus musculus
Source: MSigDB 2026.2.Mm, Mammalian Phenotype Ontology

Members (5):
- 4933434E20Rik
- Mycn (Mycn proto-oncogene, bHLH transcription factor)
- Sox10 (SRY (sex determining region Y)-box 10)
- Polb (polymerase (DNA directed), beta)
- Ngf (nerve growth factor)

Set: MP_DORSAL_ROOT_GANGLION_HYPOPLASIA
decrease in the number of normal cells in normal arrangement in the dorsal root ganglion, typically resulting in decreased size
Exact source: MP:0006408
